Organism: Mus musculus
Source: MSigDB 2026.2.Mm, GO biological process

Members (6):
- Gopc (golgi associated PDZ and coiled-coil motif containing)
- Grk6 (G protein-coupled receptor kinase 6)
- Hk1 (hexokinase 1)
- Mtor (mechanistic target of rapamycin kinase)
- Prkg2 (protein kinase, cGMP-dependent, type II)
- Trpv1 (transient receptor potential cation channel, subfamily V, member 1)

Set: GOBP_NEGATIVE_REGULATION_OF_MONOATOMIC_ANION_TRANSPORT
negative regulation of monoatomic anion transport
Exact source: GO:1903792
